Organism: Homo sapiens
Source: Harmonizome dataset WikiPathways Pathways
Set type: pathway

Genes (29):
JUN, FLG, JUND, NFE2L2, CDKN1A, IL2, UGT1A6, CDC37, IGFBP1, SRC, BAX, CDKN1B, EGFR, NQO1, ALDH3A1, CYP1A1, HSP90AA1, AIP, AHR, HES1, ARNT, CYP1B1, UGT1A1, PTGES3, GSTA1,
TNF, CYP1A2, AHRR, GSTA2

Gene list: Arylhydrocarbon receptor (AhR) signaling pathway(Homo sapiens)
